# ZNF143 (zinc finger protein 143)

Organism: Homo sapiens
Source: ChEA3 tissue library, lung
Content: genes co-expressed with the factor in samples of this tissue

Co-expressed genes (300):
ZNF410, GPR108, TBC1D10A, DCK, ADA, KCNA3, SLC66A3, TRGV10, UBE2D1, SELPLG, GOLGA7, PIM1, DEDD2, PSME1, TANK, RIPK2, NINJ1, SNAI3, CD300A, KLHL28, CD53, ADORA2A, TAP1, PPP3CC, CNBP,
PLIN2, CYTIP, SKAP1, PNRC1, FGD3, CBFB, MTMR14, CDC42SE2, VMA22, CNOT8, ZNF654, UFSP2, UBE2L6, IL2RG, MAT2B, CRLF3, TNFRSF1B, HERPUD2, ALDOC, LPXN, MT1H, DCP1B, RAC2, RPS6P25, IL32,
P4HA1, SIAH2, BAK1, ERP44, ARPC2, PPP1R11, GPR137B, PSMB10, RAB8B, ALOX5AP, CD96, CHST7, RP11-651P23.4, GABPB1, PLCD1, ARHGEF3, MON1A, RHOH, TYROBP, RASSF1, SNX20, RASSF5, ORAI1, PSMB8, MCUB,
NOD2, OASL, PYHIN1, MYO1G, ARHGAP25, SLC2A3, APBB1IP, STAT5A, EIF1B, BTG1, STK17A, GBP2, DUSP10, P2RY10, LCP1, RNF2, GPR132, CEACAM21, PRKCH, FBXO6, CYFIP2, HLA-DRB2, AOAH, TREX1, RASGRP1,
LYSMD2, LSP1, DNAJB9, PIK3AP1, C3orf38, NRBF2, CCDC22, RAC1P2, RP11-75L1.2, LCK, TOPORS, FBXO42, PCIF1, IL10RA, TERF2IP, LDHAP4, EXOSC1, COQ10B, ACADS, IRF1, GIMAP4, NFKBIE, CYRIA, ZNF136, SLA,
PTGER4, RHBDD2, ARID5A, PLEKHF1, SYTL3, ITGB7, ALAS1, RP11-61L23.2, TRBC1, SASH3, TAGAP, TBX21, SARAF, ATG3, JMJD6, EOMES, SH2D2A, LEPROTL1, SH2D1A, RP11-500M8.7, SLAMF9, PLPBP, AL513412.1, PTPN22, RP11-152C15.1,
UBE2D3, CD247, ABI1, CLEC2B, C9orf153, GRB2, JAK1, S1PR4, GCHFR, GS1-124K5.12, UQCRFS1P1, HELQ, CUTC, DDX19B, VBP1, FABP3, DEF6, RLF, CCSER2, DUSP2, CTD-2021K4.1, BATF, CHIC2, TMEM38B, LY9,
ITM2A, ID2, TRAF6, FYN, CAPZA1, STAT4, PIK3IP1, CBLL1, SP140, PEF1, RP11-343H5.4, PTGER2, ZNF699, IRF2, RASAL3, CALHM2, IL10RB, POU3F1, SLU7, CES1P1, LSM10, GNG2, SLC7A6OS, FBXW4P1, ISG20,
MAP1LC3B2, RPA2, TRBC2, TRIM21, BLTP3B, PELI3, ITGAE, WI2-1896O14.1, RP11-175B9.2, CD244, RELB, GTF2B, DTNBP1, INPP5D, TRGC2, TMSB4XP4, SHISA5, GADD45G, RGS19, CCNH, ABI3, DENND2D, GATA3, PILRA, LTB,
CCDC117, ACOT4, PTPN7, TBCC, ADAM8, PTPRC, PTGDR, ELF1, EMC7, CYB561D2, CD52, HLA-H, FOXN2, DRAM2, NRBP1, CSNK2B, PRKCQ, CTC-432M15.3, RP11-407P2.1, GIMAP7, PLEKHO2, PPP2CA, PRDM1, ELMO2, SECTM1,
PVRIG, ARPC4-TTLL3, TOMM20P2, EVI2A, FBXO8, NELL2, THEMIS, SLC2A6, GNA13, C3AR1, HLA-DRB1, FGFR1OP2, CD3E, TAPBP, ARL14EP, TMEM131L, RP11-193E15.4, CXCR6, ACAP1, DUX4L50, ZNF420, CEP85L, MRPS6, C5orf22, IGFLR1,
RNASEK, CYRIB, WTAP, CD58, HBP1, RNF4, MORF4L1P1, DNAJB1, TRGV7, ZNF394, GNGT2, SOAT1, COP1, ADPRM, MAP2K3, MOB3A, CCL4, ICAM3, UQCRC1, CD2, GYPC, SAMD3, RPS27P25, NSMCE3, NHERF1
